Disease: neurodevelopmental disorder with regression, abnormal movements, loss of speech, and seizures
Species: Danio rerio
Database: Alliance of Genome Resources disease annotations
Description: A neurodegenerative disease that is characterized by neurodevelopmental regression that became apparent between 2 and 10 years of age after normal early development in most patients, although a few had mild early delays and that has material basis in heterozygous mutation in the IRF2BPL gene on chromosome 14q24.
Identifier: DOID:0081327
Synonyms: NEDAMSS
Parent terms: is a neurodegenerative disease; is a epilepsy; is a Neurodevelopmental Disorders
Evidence codes: IEA electronic annotation

Associated genes (4):
- irf2bp1 (interferon regulatory factor 2 binding protein 1): implicated via orthology, IEA based on Pits (Dme)
- irf2bp2a (interferon regulatory factor 2 binding protein 2a): implicated via orthology, IEA based on Pits (Dme)
- irf2bp2b (interferon regulatory factor 2 binding protein 2b): implicated via orthology, IEA based on Pits (Dme)
- irf2bpl (interferon regulatory factor 2 binding protein like): implicated via orthology, IEA based on IRF2BPL (Hsa), Pits (Dme)
